microRNA set: agmatinase activity (GO:0008783)
Species: Homo sapiens
Database: miEAA, GO Annotations indirect mature

microRNAs (73):
- hsa-let-7e-5p
- hsa-miR-1-3p
- hsa-miR-106a-5p
- hsa-miR-106b-5p
- hsa-miR-1224-3p
- hsa-miR-1245a
- hsa-miR-1262
- hsa-miR-1306-5p
- hsa-miR-1323
- hsa-miR-150-5p
- hsa-miR-16-2-3p
- hsa-miR-17-5p
- hsa-miR-186-3p
- hsa-miR-18a-3p
- hsa-miR-1913
- hsa-miR-195-3p
- hsa-miR-20a-5p
- hsa-miR-20b-5p
- hsa-miR-212-5p
- hsa-miR-25-3p
- hsa-miR-26b-5p
- hsa-miR-302a-3p
- hsa-miR-302b-3p
- hsa-miR-302c-3p
- hsa-miR-302d-3p
- hsa-miR-302e
- hsa-miR-32-5p
- hsa-miR-324-3p
- hsa-miR-363-3p
- hsa-miR-367-3p
- hsa-miR-372-3p
- hsa-miR-373-3p
- hsa-miR-4325
- hsa-miR-4504
- hsa-miR-4517
- hsa-miR-4701-3p
- hsa-miR-4731-5p
- hsa-miR-4757-5p
- hsa-miR-508-5p
- hsa-miR-5089-5p
- hsa-miR-512-3p
- hsa-miR-519d-3p
- hsa-miR-520a-3p
- hsa-miR-520b-3p
- hsa-miR-520c-3p
- hsa-miR-520d-3p
- hsa-miR-520e-3p
- hsa-miR-520g-3p
- hsa-miR-520h
- hsa-miR-526b-3p
- hsa-miR-548o-3p
- hsa-miR-548p
- hsa-miR-5589-5p
- hsa-miR-619-5p
- hsa-miR-6506-5p
- hsa-miR-6512-3p
- hsa-miR-6513-3p
- hsa-miR-661
- hsa-miR-6720-5p
- hsa-miR-6736-5p
- hsa-miR-6742-3p
- hsa-miR-6744-3p
- hsa-miR-6776-5p
- hsa-miR-6778-3p
- hsa-miR-6813-3p
- hsa-miR-6849-3p
- hsa-miR-6878-3p
- hsa-miR-766-3p
- hsa-miR-7703
- hsa-miR-8079
- hsa-miR-92a-3p
- hsa-miR-92b-3p
- hsa-miR-93-5p
